# PMC5123407-12917 2016 881 MOESM6 ESM.xlsx-up-regulatedDEGS Kegg Pathway-Unnamed 5

Organism: Homo sapiens
Source: Enrichr library Rummagene signatures
Set type: gene sets mined from supplementary tables of open-access papers
Resource: https://rummagene.com/

Labelled up (55):
ACKR3 ACVR1B AK4 AK4P3 ATP6V1C2 B3GALNT1 BCAT2 C3 CCL2 CCL20 CCR9 CDA CSF1 CTNNA3 CTSL CTSV EGLN3 ENO1 FGF1 FGF2 FN1 GAPDH GPI GSS HK1
HK2 HSD3B7 HSPB1 IGF1 IL12B IL13RA1 IL1R2 INHBA JUN LBP LDHA LDHC LIPG MARCO MGLL MMP1 NT5E OLR1 P4HA1 PAH PGAM1 PGAM4 PGK1 PPBP PPP2R2D
SERPINB2 SLC2A1 TNFRSF18 TPI1 UPP1

Study: PMC5123407
